larval segmental nerve
Drosophila melanogaster, FlyBase phenotype annotations (phenotypic class, or the anatomical structure affected)

Larval nerve found in segments T1-A7 that has two roots, both carrying fibers from the neuromere of the nerve (Campos-Ortega and Hartenstein, 1997). It exits the lateral ventral nerve cord in line with the anterior commissure and its proximal region shares a glial sheath with the intersegmental nerve (Campos-Ortega and Hartenstein, 1997). It does not extend as far dorsally as the intersegmental nerve, and mainly innervates ventral muscles and sense organs (Campos-Ortega and Hartenstein, 1997).

Identifier: FBbt:00002037
Synonyms: larval SN
Parent terms: is a nerve; part of larval peripheral nervous system
Child terms with annotated genes: larval mesothoracic segmental nerve (1); larval metathoracic segmental nerve (1); larval abdominal segmental nerve (52)

Genes whose perturbation gives this phenotype (22):
- robl (roadblock): robl<Z> PMID:10402468
- tgo (tango): tgo<A1-42> PMID:21213301; tgo<C8> PMID:21213301
- stai (stathmin): stai<B200> (third instar larval stage) PMID:23840848
- pod1 (pod1 coronin): pod1<Δ96> PMID:12948445
- beat-Ia (beaten path Ia): beat-Ia<2> PMID:8513498; beat-Ia<1> PMID:8513498
- p130CAS (p130CAS): p130CAS<NP4466> PMID:17537798
- Spg7 (Paraplegin): Spg7<del> PMID:29467464
- if (inflated): if<k27e> PMID:17537798
- hiw (highwire): hiw<ΔN> (conditional) PMID:20921142
- Unc-115a (Uncoordinated 115a): Unc-115a<KG03651> PMID:17505850
- Syx1A (Syntaxin 1A): Syx1A<Δ229> (embryonic stage, maternal effect) PMID:8978057; Syx1A<Δ6> (embryonic stage) PMID:8978057
- Mitofilin (mitofilin): Mitofilin<LL02849> (third instar larval stage) PMID:29456190
- Dhc64C (Dynein heavy chain 64C): Dhc64C<ΔL3810Y3811> PMID:38949648; Dhc64C<H3808P> PMID:38949648; Dhc64C<F579Y> PMID:38949648; 1 more
- pk (prickle): pk<1> (third instar larval stage) PMID:25024231; pk<sple-1> (third instar larval stage) PMID:25024231
- mew (multiple edematous wings): mew<M6> PMID:17537798
- Sema1a (Semaphorin 1a): Sema1a<k13702> PMID:12110185; Sema1a<k13702> (embryonic stage) PMID:9491983
- sd (scalloped): sd<9> PMID:23389965
- NT1 (Neurotrophin 1): NT1<41> PMID:19018662
- shot (short stop): shot<SF20> PMID:9832556; shot<2> PMID:10648715; shot<91k> PMID:9832556; 1 more
- mam (mastermind): mam<3.177> (embryonic stage) PMID:9917364
- side (sidestep): side<C137> (embryonic stage) PMID:16971470
- gcm (glial cells missing): gcm<1> PMID:11277403

Further genes annotated to more specific terms (48):
- vari (varicose)
- pbl (pebble)
- N (Notch)
- Ca-alpha1D (Ca[2+]-channel protein alpha[[1]] subunit D)
- PlexB (Plexin B)
- cher (cheerio)
- Fas3 (Fasciclin 3)
- Ptp69D (Protein tyrosine phosphatase 69D)
- fog (folded gastrulation)
- cta (concertina)
- otk (off-track)
- spen (split ends)
- kermit (kermit)
- Pka-R2 (Protein kinase, cAMP-dependent, regulatory subunit type 2)
- Con (Connectin)
- Ptp99A (Protein tyrosine phosphatase 99A)
- frac (faulty attraction)
- Mmp2 (Matrix metalloproteinase 2)
- babo (baboon)
- Smox (Smad on X)
- Nrg (Neuroglian)
- comm (commissureless)
- Ptp52F (Protein tyrosine phosphatase 52F)
- put (punt)
- 14-3-3epsilon (14-3-3epsilon)
- PlexA (Plexin A)
- unc-5 (unc-5)
- EndoGI (Endonuclease G inhibitor)
- Ubx (Ultrabithorax)
- trn (tartan)
- inaE (inactivation no afterpotential E)
- stc (shuttle craft)
- zfh1 (Zn finger homeodomain 1)
- ab (abrupt)
- syd (sunday driver)
- Gli (Gliotactin)
- Mical (Molecule interacting with CasL)
- tok (tolkin)
- Lar (Leukocyte-antigen-related-like)
- Cdk5alpha (Cdk5 activator-like protein)
- Sema2a (Semaphorin 2a)
- trol (terribly reduced optic lobes)
- trio (trio)
- lola (longitudinals lacking)
- daw (dawdle)
- Mmp1 (Matrix metalloproteinase 1)
- Lim3 (Lim3)
- Gyc76C (Guanylyl cyclase at 76C)
